Organism: Homo sapiens
Source: Rat Genome Database disease ontology annotations
Evidence codes: HEP high-throughput expression pattern; IAGP association of genotype and phenotype; IDA direct assay; IEP expression pattern; ISO sequence orthology

Genes annotated directly (18):
- ITGAM (integrin subunit alpha M): IEP PMID:37087778
- PLAT (plasminogen activator, tissue type): IDA PMID:17275886
- H19 (H19 imprinted maternally expressed transcript): IEP PMID:33174326 | ameliorates, ISO PMID:33174326
- MIR210 (microRNA 210): IEP PMID:34293021
- GJA1 (gap junction protein alpha 1): IEP PMID:22455314
- TLR4 (toll like receptor 4): susceptibility, IAGP PMID:23936790
- AGER (advanced glycosylation end-product specific receptor): IEP PMID:21941211
- NOTCH1 (notch receptor 1): IEP PMID:30886104
- MBL2 (mannose binding lectin 2): IEP PMID:19997692
- MIR17 (microRNA 17): HEP PMID:36333728
- PTX3 (pentraxin 3): IEP PMID:30767386
- CRP (C-reactive protein): disease progression, IEP PMID:22712631
- ADIPOQ (adiponectin, C1Q and collagen domain containing): IEP PMID:20836881
- HIF1A (hypoxia inducible factor 1 subunit alpha): IEP PMID:34293021
- MMP9 (matrix metallopeptidase 9): severity, IEP PMID:22688339
- IL15 (interleukin 15): IEP PMID:17014667
- IGF1 (insulin like growth factor 1): IEP PMID:10727985
- HSPA1B (heat shock protein family A (Hsp70) member 1B): severity, IAGP PMID:19731315

Disease: Diabetic Foot
Common foot problems in persons with DIABETES MELLITUS, caused by any combination of factors such as DIABETIC NEUROPATHIES; PERIPHERAL VASCULAR DISEASES; and INFECTION. With the loss of sensation and poor circulation, injuries and infections often lead to severe foot ulceration, GANGRENE and AMPUTATION.
Identifier: DOID:9008212
Synonyms: Diabetic Feet; Diabetic Foot Ulcer
Parent terms: is a diabetic angiopathy; is a Foot Ulcer; is a diabetic neuropathy
